Organism: Homo sapiens
Source: Enrichr library UK Biobank GWAS v1
Set type: genes mapped to variants associated with a trait
Resource: https://www.ukbiobank.ac.uk/tag/gwas/

Genes (9):
- KCNK3 (potassium two pore domain channel subfamily K member 3)
- FGF5 (fibroblast growth factor 5)
- SORCS3 (sortilin related VPS10 domain containing receptor 3)
- FBN2 (fibrillin 2)
- TMEM260 (transmembrane protein 260)
- FES (FES proto-oncogene, tyrosine kinase)
- LINC02871 (long independently transcribed non-coding RNA 2871)
- ARHGAP42 (Rho GTPase activating protein 42)
- PLCB1 (phospholipase C beta 1)

Set: High blood pressure in father 20107 8
